# pyridoxal 5'-phosphate biosynthetic process

Organism: Schizosaccharomyces pombe
Source: Gene Ontology annotations
Aspect: biological process
Evidence codes: IBA biological aspect of ancestor; IEA electronic annotation; IGI genetic interaction

The chemical reactions and pathways resulting in the formation of pyridoxal phosphate, pyridoxal phosphorylated at the hydroxymethyl group of C-5, the active form of vitamin B6.

Genes annotated directly (3):
- pdx3 (pyridoxamine 5'-phosphate oxidase): involved in, IBA
- sno1 (glutamine aminotransferase subunit): involved in, IEA; IBA
- snz1 (pyridoxal 5'-phosphate synthase (glutamine hydrolyzing)): involved in, IGI with UniProtKB:Q03148 PMID:15701794; IEA; IBA

Further genes annotated to more specific terms (2):
- SPOM_SPCC18.10 (pyridoxine-pyridoxal-pyridoxamine kinase)
- SPOM_SPAC6F6.11C (pyridoxine-pyridoxal-pyridoxamine kinase)

Identifier: GO:0042823
Synonyms: active vitamin B6 biosynthesis; active vitamin B6 biosynthetic process; pyridoxal phosphate anabolism; pyridoxal phosphate biosynthesis; pyridoxal phosphate formation; pyridoxal phosphate synthesis
Parent terms: is a vitamin B6 biosynthetic process; is a pyridoxal 5'-phosphate metabolic process; is a aldehyde biosynthetic process; is a organophosphate biosynthetic process
Child terms with annotated genes: pyridoxal 5'-phosphate salvage (2); 'de novo' pyridoxal 5'-phosphate biosynthetic process (1)
